Organism: Homo sapiens
Source: Enrichr library Rare Diseases GeneRIF Gene Lists
Set type: genes associated with a disease
Resource: https://www.ncbi.nlm.nih.gov/gene/about-generif

Genes (14):
KCNQ4, MYO6, TMC1, SLC17A8, COCH, P2RX2, HOMER2, GRHL2, NLRP3, CEACAM16, WFS1, ACTG1, POU4F3, TECTA

Gene set: Deafness autosomal dominant nonsyndromic sensorineural 3
